GO term: type 2 mitophagy
Species: Canis lupus familiaris
Database: Gene Ontology annotations
Description: The selective autophagy process in which a mitochondrion is degraded by macroautophagy in a process initiated by mitochondrial depolarization (mtDepo) followed by Parkin binding, and ubiquitination of outer membrane proteins, to remove potentially harm-inducing dysfunctional/damaged mitochondria.
Identifier: GO:0061734
Synonyms: Park2-mediated mitophagy in response to mitochondrial depolarization; parkin-mediated mitophagy in response to mitochondrial depolarization; PRKN-mediated mitophagy in response to mitochondrial depolarization
Parent terms: is a mitophagy
Aspect: biological process
Evidence codes: IEA electronic annotation

Genes annotated directly (3):
- PRKN (parkin RBR E3 ubiquitin protein ligase): involved in, IEA
- OPTN (optineurin): involved in, IEA
- HDAC6 (histone deacetylase 6): involved in, IEA
